# Colorectal Neoplasms

Organism: Homo sapiens
Source: Rat Genome Database disease ontology annotations
Further genes annotated only to more specific terms: 4269
Evidence codes: EXP inferred from experiment; IAGP association of genotype and phenotype; IDA direct assay; IEA electronic annotation; IEP expression pattern; ISO sequence orthology; TAS traceable author statement

Tumors or cancer of the COLON or the RECTUM or both. Risk factors for colorectal cancer include chronic ULCERATIVE COLITIS; FAMILIAL POLYPOSIS COLI; exposure to ASBESTOS; and irradiation of the CERVIX UTERI.

Genes annotated directly (320):
- ABCA1: EXP from CTD PMID:22294766
- ABCA10: EXP from CTD PMID:22294766
- ABCA12: EXP from CTD PMID:22294766
- ABCA13: EXP from CTD PMID:22294766
- ABCA3: EXP from CTD PMID:22294766
- ABCA4 (ATP binding cassette subfamily A member 4): EXP from CTD PMID:22294766
- ABCA5: EXP from CTD PMID:22294766
- ABCA6: EXP from CTD PMID:22294766
- ABCA8: EXP from CTD PMID:22294766
- ABCA9 (ATP binding cassette subfamily A member 9): EXP from CTD PMID:22294766
- ABCB1: EXP from CTD PMID:22294766
- ABCB10: EXP from CTD PMID:22294766
- ABCB11: EXP from CTD PMID:22294766
- ABCB4: EXP from CTD PMID:22294766
- ABCB5 (ATP binding cassette subfamily B member 5): EXP from CTD PMID:22294766
- ABCB6: EXP from CTD PMID:22294766
- ABCC1: EXP from CTD PMID:22294766
- ABCC13: EXP from CTD PMID:22294766
- ABCC2: EXP from CTD PMID:22294766
- ABCC3: EXP from CTD PMID:22294766
- ABCC4: EXP from CTD PMID:22294766
- ABCC5: EXP from CTD PMID:22294766
- ABCC6: EXP from CTD PMID:22294766
- ABCC8: EXP from CTD PMID:22294766
- ABCD2: EXP from CTD PMID:22294766
- ABCD3: EXP from CTD PMID:22294766
- ABCD4: EXP from CTD PMID:22294766
- ABCE1: EXP from CTD PMID:22294766; IEP PMID:22294766
- ABCG1: EXP from CTD PMID:22294766
- ABCG2: EXP from CTD PMID:21544799
- ACHE: EXP from CTD PMID:31004929
- ACKR3: EXP from CTD PMID:22180778
- ADH1B: EXP from CTD PMID:16332725
- AKR1B10: EXP from CTD PMID:17597105
- AKT1: EXP from CTD; TAS PMID:18955974
- ALB: disease progression, IEP PMID:16965244
- ALDH2 (aldehyde dehydrogenase 2 family member): EXP from CTD PMID:16332725
- AMACR: EXP from CTD PMID:17684125
- AMZ2P1: EXP from CTD PMID:25944804
- ANP32A: EXP from CTD PMID:25944804
- APC (APC regulator of Wnt signaling pathway): EXP from CTD PMID:12907644; TAS PMID:18432252; IEA from GAD PMID:15118671
- APC2: EXP from CTD PMID:18507500
- ARID1A: EXP from CTD PMID:27941798
- ARNT: EXP from CTD PMID:21081473
- ATOX1: EXP from CTD PMID:31961892
- ATP7B: EXP from CTD PMID:19296535
- AURKA: EXP from CTD PMID:24976383
- AXIN1 (axin 1): TAS PMID:18432252
- AXIN2: EXP from CTD; TAS PMID:18432252
- BCL2: EXP from CTD PMID:18949393
- BIRC5: EXP from CTD PMID:16364925
- BMP2: EXP from CTD PMID:30510241
- BMP4: EXP from CTD PMID:19011631
- BOC: EXP from CTD PMID:30510241
- BOLL: EXP from CTD PMID:17892325
- BRAF: EXP from CTD PMID:18718023; IAGP PMID:18098337
- CA12: IEP PMID:15849821
- CABLES1: EXP from CTD PMID:17982127
- CABYR: EXP from CTD PMID:17892325
- CACUL1: EXP from CTD PMID:25944804
- CALCOCO2: EXP from CTD PMID:25944804
- CALR: EXP from CTD PMID:17187072
- CASP8: EXP from CTD PMID:17450141
- CBX5: EXP from CTD PMID:25944804
- CCL20: treatment, ISO PMID:14500387
- CCND2: EXP from CTD PMID:30510241
- CCR5: EXP from CTD PMID:35072892
- CD109: EXP from CTD PMID:18507500
- CD226: EXP from CTD PMID:16015041
- CD9: EXP from CTD PMID:24836286
- CDH1: EXP from CTD PMID:10072428
- CDH22: EXP from CTD PMID:25944804
- CDH5: EXP from CTD PMID:18507500
- CDH7: EXP from CTD PMID:16015041
- CDKN2A: EXP from CTD PMID:31004929
- CEBPA-DT (CEBPA divergent transcript): EXP from CTD PMID:25944804
- CFTR: EXP from CTD PMID:22294766
- CHD1 (chromodomain helicase DNA binding protein 1): EXP from CTD PMID:30510241
- CHD5: EXP from CTD PMID:21278247
- CHEK2: EXP from CTD PMID:12690581
- CNPPD1: EXP from CTD PMID:25944804
- COL7A1: EXP from CTD PMID:18507500
- CPAMD8 (C3 and PZP like alpha-2-macroglobulin domain containing 8): EXP from CTD PMID:21278247
- CSF2: EXP from CTD PMID:15289873
- CTBP1: EXP from CTD PMID:17028196
- CTNNB1 (catenin beta 1): EXP from CTD PMID:10965019; TAS PMID:18432252
- CXCL8: EXP from CTD PMID:20065508
- CYP1A2: EXP from CTD PMID:21081473
- CYP1B1: EXP from CTD PMID:20878130
- CYP2A6: EXP from CTD PMID:17683511
- DACT1: EXP from CTD PMID:30510241
- DCC: EXP from CTD PMID:15365072
- DCLK1: EXP from CTD PMID:23202126
- DHFR: EXP from CTD PMID:15814641
- DNMT1: treatment, ISO PMID:23717604
- DNMT3B: susceptibility, IAGP PMID:18662374; IAGP PMID:19843671
- DONSON: EXP from CTD PMID:25944804
- DOT1L: EXP from CTD PMID:31888761
- DPAGT1: EXP from CTD PMID:25944804
- DPYD: EXP from CTD PMID:15222106
- EFEMP1: EXP from CTD PMID:17892325
- EGFR: EXP from CTD PMID:17575224
- EHMT2: susceptibility, IAGP PMID:19843671
- EIF3H: EXP from CTD PMID:18372905
- EPHA1: EXP from CTD PMID:19277044
- ERCC1: severity, IAGP PMID:16144923 | susceptibility, IAGP PMID:24531312
- ERCC2: EXP from CTD PMID:18267032
- ERCC5: EXP from CTD PMID:34182385
- ESR2: EXP from CTD PMID:15954165
- ETV1: EXP from CTD PMID:30224643
- EVL: EXP from CTD PMID:18507500
- EXO1 (exonuclease 1): EXP from CTD PMID:17656264
- EYA4: EXP from CTD PMID:21278247
- F7: severity, IEP PMID:22166631
- FADS1: EXP from CTD PMID:24836286
- FADS2: EXP from CTD PMID:24836286
- FAT1: EXP from CTD PMID:23354438
- FBLN2 (fibulin 2): EXP from CTD PMID:17892325
- FBN2: EXP from CTD PMID:21278247
- FEN1: EXP from CTD PMID:24836286
- FHL3 (four and a half LIM domains 3): EXP from CTD PMID:30510241
- FLNC: EXP from CTD PMID:21278247
- FOS: treatment, IEP PMID:9781601; ISO PMID:11481418
- FOXL2: EXP from CTD PMID:17892325
- FPGS: EXP from CTD PMID:15814641
- GAPDH: EXP from CTD PMID:25944804
- GATA4: EXP from CTD PMID:19509152
- GATA5: EXP from CTD PMID:19509152
- GGH: EXP from CTD PMID:15814641
- GNB4: EXP from CTD PMID:17892325
- GNB5: EXP from CTD PMID:25944804
- GPNMB: EXP from CTD PMID:18507500
- GPX4: EXP from CTD PMID:18850177
- GREM1: EXP from CTD PMID:18084292
- GRID1 (glutamate ionotropic receptor delta type subunit 1): EXP from CTD PMID:21278247
- GRIN2A (glutamate ionotropic receptor NMDA type subunit 2A): EXP from CTD PMID:17922030
- GSTM1: EXP from CTD PMID:20878130 | susceptibility, IAGP PMID:23946381
- GSTM3: EXP from CTD PMID:17892325
- GUCY1A2: EXP from CTD PMID:18507500
- GUCY2C: EXP from CTD PMID:17155897
- HAPLN1: EXP from CTD PMID:21278247
- HHIP: EXP from CTD PMID:30510241
- HNRNPA1: IEP PMID:21194727
- HNRNPH1: severity, IEP PMID:21194727
- HOXD1: EXP from CTD PMID:17892325
- HOXD9: EXP from CTD PMID:26075790
- ICAM5: EXP from CTD PMID:18507500
- IFNA1: EXP from CTD PMID:15289873
- IFNA2: EXP from CTD PMID:8026229
- IGF2: EXP from CTD PMID:12637750
- IGFBP3: EXP from CTD PMID:21278247
- IL21: IEP PMID:28483840
- IL6: treatment, ISO PMID:31666482
- IL6ST: EXP from CTD PMID:19223499
- ING4: EXP from CTD PMID:27806345
- JPH3: EXP from CTD PMID:17892325
- KDM2A: EXP from CTD PMID:25944804
- KDM4B: severity, IEP PMID:22345654
- KDM5B: severity, IDA PMID:23354547
- KDR: EXP from CTD PMID:20346928
- KLF2: EXP from CTD PMID:30510241
- KLF5: EXP from CTD PMID:30510241
- KLHL27: EXP from CTD PMID:25944804
- KRAS: EXP from CTD PMID:20565773; IAGP PMID:23640097; ISO PMID:25280562
- LAMA1: EXP from CTD PMID:21278247
- LGR5: EXP from CTD PMID:25280562
- LGR6 (leucine rich repeat containing G protein-coupled receptor 6): EXP from CTD PMID:18507500
- LINC00673: EXP from CTD PMID:30510241
- LPAR1: EXP from CTD PMID:30510241
- LRRC3B: EXP from CTD PMID:18815942
- LY96: EXP from CTD PMID:22180778
- MAF: EXP from CTD PMID:30510241
- MAPK1: IEP PMID:10323886
- MAPK3 (mitogen-activated protein kinase 3): IEP PMID:10323886
- MBD4 (methyl-CpG binding domain 4, DNA glycosylase): severity, IEP PMID:18097604 | susceptibility, IAGP PMID:19469655
- MET: IEP PMID:9815967
- MIR106B: EXP from CTD PMID:22510560
- MIR1271: EXP from CTD PMID:29315995
- MIR1273C: EXP from CTD PMID:25701956
- MIR130B: EXP from CTD PMID:22510560
- MIR20A: IEP PMID:30589041
- MIR26B: EXP from CTD PMID:23922874
- MIR346: EXP from CTD PMID:34773443
- MIR93: EXP from CTD PMID:22510560
- MKI67: EXP from CTD PMID:12645814
- MLH1 (mutL homolog 1): EXP from CTD PMID:18497967; TAS PMID:11900875
- MLH3: EXP from CTD PMID:17656264
- MMP1: EXP from CTD PMID:23548910 | severity, IAGP PMID:11489811
- MMP2: EXP from CTD PMID:18507500 | treatment, ISO PMID:23149858
- MMP3 (matrix metallopeptidase 3): susceptibility, IAGP PMID:17125518
- MMP9: treatment, ISO PMID:23149858
- MSH2: EXP from CTD PMID:18949393; TAS PMID:11900875
- MSH6: TAS PMID:11900875
- MTDH: EXP from CTD PMID:29315995
- MTHFR: EXP from CTD PMID:15608557
- MTRR: EXP from CTD PMID:16985020
- MYC: EXP from CTD PMID:30510241
- NAMPT: EXP from CTD PMID:23922874
- NAP1L1: IEP PMID:12384809
- NEURL1: EXP from CTD PMID:17892325
- NME1 (NME/NM23 nucleoside diphosphate kinase 1): EXP from CTD PMID:15814641
- NME2: EXP from CTD PMID:15814641
- NQO1: EXP from CTD PMID:20593958
- NR4A2: EXP from CTD PMID:16293616
- NRCAM: EXP from CTD PMID:18507500
- NT5C (5', 3'-nucleotidase, cytosolic): EXP from CTD PMID:15814641
- NTNG1: EXP from CTD PMID:21278247
- NUSAP1: EXP from CTD PMID:25944804
- NXN: EXP from CTD PMID:24836286
- ODC1: EXP from CTD PMID:21930798
- PAIP2 (poly(A) binding protein interacting protein 2): EXP from CTD PMID:25944804
- PARP1: EXP from CTD PMID:27694308
- PAX8: EXP from CTD PMID:26075790
- PDCD1: ISO PMID:24165459
- PECAM1 (platelet and endothelial cell adhesion molecule 1): ISO PMID:21702037
- PGM1: EXP from CTD PMID:25944804
- PHETA1 (PH domain containing endocytic trafficking adaptor 1): EXP from CTD PMID:25944804
- PIK3CG: ISO PMID:20004201
- PIK3R3 (phosphoinositide-3-kinase regulatory subunit 3): IEP PMID:21978709
- PLA2G2A: EXP from CTD | susceptibility, ISO PMID:7781071
- PMM2: EXP from CTD PMID:25944804
- PMS1 (PMS1 homolog 1, mismatch repair system component): TAS PMID:11900875
- PMS2 (PMS1 homolog 2, mismatch repair system component): TAS PMID:11900875
- POLD1: EXP from CTD PMID:23263490; IAGP PMID:30086056
- POLD3: EXP from CTD PMID:22634755
- POLE: EXP from CTD PMID:23263490; IAGP PMID:30086056
- PON1: EXP from CTD PMID:31004929
- POSTN: EXP from CTD PMID:15731169
- PPARG: EXP from CTD PMID:16489531
- PPM1E: EXP from CTD PMID:21278247
- PPOX: EXP from CTD PMID:25944804
- PPP1R14A: EXP from CTD PMID:17892325
- PPP1R9B: severity, IEP PMID:23729363
- PRKCB: EXP from CTD PMID:7705931
- PRKCE: EXP from CTD PMID:7705931
- PRKD1: EXP from CTD PMID:21278247
- PROM1: EXP from CTD PMID:18829568
- PTGS2: EXP from CTD PMID:10485483
- PTPRD: EXP from CTD PMID:18507500
- PYCARD: EXP from CTD PMID:17986858
- RASL11A: EXP from CTD PMID:30224643
- RBM38: EXP from CTD PMID:34453780
- RET: EXP from CTD PMID:18507500
- RHPN2: EXP from CTD PMID:19011631
- RNF182: EXP from CTD PMID:18507500
- RNF43: EXP from CTD PMID:25344691
- RRM2 (ribonucleotide reductase regulatory subunit M2): EXP from CTD PMID:15814641
- RUNX3: IAGP PMID:16080503
- SATB2 (SATB homeobox 2): EXP from CTD PMID:30510241
- SCG5: EXP from CTD PMID:18084292
- SELENBP1: EXP from CTD PMID:18435490
- SELENOP (selenoprotein P): EXP from CTD PMID:18483336
- SERPINB5: EXP from CTD PMID:16331619
- SESN2: EXP from CTD PMID:31054940
- SFRP1: EXP from CTD PMID:17923031
- SFRP2: EXP from CTD PMID:17923031
- SFRP4: EXP from CTD PMID:17923031
- SFRP5: EXP from CTD PMID:17923031
- SFXN1: EXP from CTD PMID:25944804
- SH3TC1: EXP from CTD PMID:21278247
- SLC19A1: EXP from CTD PMID:16963246
- SLC22A15: EXP from CTD PMID:21278247
- SLCO1B3: EXP from CTD PMID:29491222
- SLCO2A1: EXP from CTD PMID:30510241
- SMAD3: EXP from CTD PMID:30510241
- SMAD4: EXP from CTD PMID:16144935
- SMAD7: EXP from CTD PMID:17934461
- SMAD9: EXP from CTD PMID:30510241
- SNRPF: IEP PMID:23799036
- SOD2: EXP from CTD PMID:10853026 | onset, IAGP PMID:11836586
- SOX17 (SRY-box transcription factor 17): EXP from CTD PMID:18413743
- SP1: EXP from CTD PMID:35072892
- SPARC: EXP from CTD PMID:18458674
- SPINT1: IEP PMID:16820046
- STARD8: EXP from CTD PMID:18507500
- STIP1: EXP from CTD PMID:33766539
- STRAP: EXP from CTD PMID:15720808
- SULT1A1: onset, IAGP PMID:11692076
- SULT2B1: EXP from CTD PMID:29766219
- SYNE1 (spectrin repeat containing nuclear envelope protein 1): EXP from CTD PMID:18507500
- TCERG1L: EXP from CTD PMID:21278247
- TCF7L2: EXP from CTD PMID:21892161
- TCN2: EXP from CTD PMID:17389618
- TDRG1: EXP from CTD PMID:35730470
- TET2: EXP from CTD PMID:30510241
- TFPI2: EXP from CTD PMID:19435926
- TFRC: EXP from CTD PMID:16111806
- TGFB1 (transforming growth factor beta 1): EXP from CTD PMID:24836286
- TGFB2: IDA PMID:22532293
- TGFBR1: EXP from CTD PMID:18703712
- TK1: EXP from CTD PMID:15814641
- TLR2: EXP from CTD PMID:16879199
- TLR4: EXP from CTD PMID:16879199
- TMEM238L: EXP from CTD PMID:30510241
- TNF: EXP from CTD PMID:23431386
- TNFSF10: EXP from CTD PMID:17273769
- TNFSF13: EXP from CTD PMID:18423122
- TP53 (tumor protein p53): EXP from CTD PMID:12645814; IAGP from ClinVar PMID:11370630; IEA from GAD PMID:15118671
- TP53TG1: EXP from CTD PMID:17892325
- TP63: EXP from CTD PMID:15875781
- TRIM28: EXP from CTD PMID:30510241
- TRPM7: EXP from CTD PMID:17823441
- TXNRD1 (thioredoxin reductase 1): EXP from CTD PMID:18483336
- TYMP: EXP from CTD PMID:15706408
- TYMS: EXP from CTD PMID:15222106; ISO PMID:10523711
- UMPS: EXP from CTD PMID:15814641
- UNG: EXP from CTD PMID:15814641
- VTI1A: EXP from CTD PMID:21892161
- WIF1: EXP from CTD PMID:17923031
- XAF1: EXP from CTD PMID:17570219
- YAP1: EXP from CTD PMID:30510241
- ZFAS1: EXP from CTD PMID:35072892
- ZFP36L2: EXP from CTD PMID:25944804
- ZKSCAN3 (zinc finger with KRAB and SCAN domains 3): EXP from CTD PMID:18519692
- ZMIZ1: EXP from CTD PMID:24836286
- ZNF292: EXP from CTD PMID:25559195
- ZNF367: EXP from CTD PMID:34351699
- ZNF432: EXP from CTD PMID:18507500
- ZNF569: EXP from CTD PMID:21278247
- ZYX: EXP from CTD PMID:30697742

Genes annotated directly: EXP from CTD (17):
NRAS, PIK3CA, RAD54B, BAX, GALNT12, FLCN, PTPN12, BUB1, EP300, CCND1, MCC, PTPRJ, DLC1, SRC, PDGFRL, FGFR3, BUB1B

Shown not to apply (1):
- GSTM1 : no association, IAGP PMID:8824506

Identifier: DOID:9008443
Synonyms: colorectal neoplasm; colorectal tumor; colorectal tumors
Parent terms: is a rectal disease; is a colonic disease; is a Intestinal Neoplasms
Child terms with annotated genes: familial adenomatous polyposis (35); colorectal adenoma (28); mismatch repair cancer syndrome (13); rectal benign neoplasm (18); Lynch syndrome (64); Colonic Neoplasms (3430); colorectal cancer (4312)
